Organism: Homo sapiens
Source: MSigDB 2026.2.Hs, Human Phenotype Ontology

Members (58):
- ACTA1 (actin alpha 1, skeletal muscle)
- ALK (ALK receptor tyrosine kinase)
- ASCL1 (achaete-scute family bHLH transcription factor 1)
- CFL2 (cofilin 2)
- COL12A1 (collagen type XII alpha 1 chain)
- COL13A1 (collagen type XIII alpha 1 chain)
- COL6A1 (collagen type VI alpha 1 chain)
- COL6A2 (collagen type VI alpha 2 chain)
- COL6A3 (collagen type VI alpha 3 chain)
- COLQ (collagen like tail subunit of asymmetric acetylcholinesterase)
- COX11 (cytochrome c oxidase copper chaperone COX11)
- CRLS1 (cardiolipin synthase 1)
- DCTN1 (dynactin subunit 1)
- DMD (dystrophin)
- DNAJB4 (DnaJ heat shock protein family (Hsp40) member B4)
- DZIP1L (DAZ interacting zinc finger protein 1 like)
- EIF4A2 (eukaryotic translation initiation factor 4A2)
- FBXO22 (F-box protein 22)
- FDXR (ferredoxin reductase)
- FKRP (fukutin related protein)
- HERC2 (HECT and RLD domain containing E3 ubiquitin protein ligase 2)
- HNRNPK (heterogeneous nuclear ribonucleoprotein K)
- HOXA1 (homeobox A1)
- KLHL41 (kelch like family member 41)
- LAMA2 (laminin subunit alpha 2)
- LAMB2 (laminin subunit beta 2)
- LBX1 (ladybird homeobox 1)
- LMOD3 (leiomodin 3)
- MAGEL2 (MAGE family member L2)
- MECP2 (methyl-CpG binding protein 2)
- MKRN3 (makorin ring finger protein 3)
- MOGS (mannosyl-oligosaccharide glucosidase)
- MYH7 (myosin heavy chain 7)
- MYO1H (myosin IH)
- MYPN (myopalladin)
- NDUFAF2 (NADH:ubiquinone oxidoreductase complex assembly factor 2)
- NDUFS6 (NADH:ubiquinone oxidoreductase subunit S6)
- NEB (nebulin)
- NOTCH3 (notch receptor 3)
- NPAP1 (nuclear pore associated protein 1)
- PHOX2B (paired like homeobox 2B)
- PKHD1 (PKHD1 ciliary IPT domain containing fibrocystin/polyductin)
- POLG (DNA polymerase gamma, catalytic subunit)
- PURA (purine rich element binding protein A)
- PWAR1 (Prader Willi/Angelman region RNA 1)
- PWRN1 (Prader-Willi region non-protein coding RNA 1)
- RET (ret proto-oncogene)
- RFC4 (replication factor C subunit 4)
- SELENON (selenoprotein N)
- SETD2 (SET domain containing 2, histone lysine methyltransferase)
- SH3TC2 (SH3 domain and tetratricopeptide repeats 2)
- SLC52A3 (solute carrier family 52 member 3)
- SLC5A7 (solute carrier family 5 member 7)
- SNORD115-1 (small nucleolar RNA, C/D box 115-1)
- SNORD116-1 (small nucleolar RNA, C/D box 116-1)
- TPM2 (tropomyosin 2)
- TPM3 (tropomyosin 3)
- TTN (titin)

Gene list: HP_HYPOVENTILATION
Hypoventilation. A reduction in the amount of air transported into the pulmonary alveoli by breathing, leading to hypercapnia (increase in the partial pressure of carbon dioxide). [https://orcid.org/0000-0002-0736-9199]
Exact source: HP:0002791
